# Myoepithelial cell - Respiratory System

Organism: Homo sapiens
Source: Enrichr library HuBMAP ASCTplusB augmented 2022
Set type: marker genes of a cell type
Resource: https://hubmapconsortium.github.io/ccf-asct-reporter/

Genes (100):
- ADH7 (alcohol dehydrogenase 7 (class IV), mu or sigma polypeptide)
- ALDH3B2 (aldehyde dehydrogenase 3 family member B2)
- ALOX15 (arachidonate 15-lipoxygenase)
- ANKRD65 (ankyrin repeat domain 65)
- ATP12A (ATPase H+/K+ transporting non-gastric alpha2 subunit)
- BICDL2 (BICD family like cargo adaptor 2)
- C1orf116 (chromosome 1 open reading frame 116)
- CALML3 (calmodulin like 3)
- CAPN13 (calpain 13)
- CBLC (Cbl proto-oncogene C)
- CD164L2 (CD164 molecule like 2)
- CDH1 (cadherin 1)
- CDH26 (cadherin 26)
- CDH3 (cadherin 3)
- CERS3 (ceramide synthase 3)
- CLCA2 (chloride channel accessory 2)
- CLCA4 (chloride channel accessory 4)
- CLDN8 (claudin 8)
- COL17A1 (collagen type XVII alpha 1 chain)
- CSTA (cystatin A)
- CYP4X1 (cytochrome P450 family 4 subfamily X member 1)
- DRC11 (dynein regulatory complex subunit 11)
- DSG3 (desmoglein 3)
- DUOX2 (dual oxidase 2)
- DUOXA1 (dual oxidase maturation factor 1)
- EHF (ETS homologous factor)
- ENTPD3 (ectonucleoside triphosphate diphosphohydrolase 3)
- ESRP1 (epithelial splicing regulatory protein 1)
- EVPL (envoplakin)
- EVPLL (envoplakin like)
- FAM3D (FAM3 metabolism regulating signaling molecule D)
- FAT2 (FAT atypical cadherin 2)
- FGFBP1 (fibroblast growth factor binding protein 1)
- FOXN1 (forkhead box N1)
- FUT3 (fucosyltransferase 3 (Lewis blood group))
- FXYD3 (FXYD domain containing ion transport regulator 3)
- GJB3 (gap junction protein beta 3)
- GJB4 (gap junction protein beta 4)
- GJB5 (gap junction protein beta 5)
- GJB6 (gap junction protein beta 6)
- GRHL2 (grainyhead like transcription factor 2)
- GSDMC (gasdermin C)
- HCAR2 (hydroxycarboxylic acid receptor 2)
- IL20RA (interleukin 20 receptor subunit alpha)
- INAVA (innate immunity activator)
- IRF6 (interferon regulatory factor 6)
- ITGB4 (integrin subunit beta 4)
- ITGB6 (integrin subunit beta 6)
- KDF1 (keratinocyte differentiation factor 1)
- KLK13 (kallikrein related peptidase 13)
- KRT13 (keratin 13)
- KRT14 (keratin 14)
- KRT15 (keratin 15)
- KRT16 (keratin 16)
- KRT16P6 (keratin 16 pseudogene 6)
- KRT17 (keratin 17)
- KRT17P1 (keratin 17 pseudogene 1)
- KRT23 (keratin 23)
- KRT5 (keratin 5)
- KRT6A (keratin 6A)
- KRT6B (keratin 6B)
- KRT6C (keratin 6C)
- LAD1 (ladinin 1)
- LGALS7 (galectin 7)
- LGALS7B (galectin 7B)
- MAL2 (mal, T cell differentiation protein 2)
- MMP7 (matrix metallopeptidase 7)
- MPZL2 (myelin protein zero like 2)
- MUC4 (mucin 4, cell surface associated)
- NECTIN4 (nectin cell adhesion molecule 4)
- NTF4 (neurotrophin 4)
- PGLYRP4 (peptidoglycan recognition protein 4)
- PKP1 (plakophilin 1)
- PRSS22 (serine protease 22)
- PRSS8 (serine protease 8)
- RAB25 (RAB25, member RAS oncogene family)
- RNF43 (ring finger protein 43)
- S100A14 (S100 calcium binding protein A14)
- S100A9 (S100 calcium binding protein A9)
- SERPINB13 (serpin family B member 13)
- SERPINB3 (serpin family B member 3)
- SERPINB5 (serpin family B member 5)
- SFN (stratifin)
- SGPP2 (sphingosine-1-phosphate phosphatase 2)
- SLPI (secretory leukocyte peptidase inhibitor)
- SMOC2 (SPARC related modular calcium binding 2)
- SOX2 (SRY-box transcription factor 2)
- SPRR1B (small proline rich protein 1B)
- SPRR2A (small proline rich protein 2A)
- SPRR2D (small proline rich protein 2D)
- ST14 (ST14 transmembrane serine protease matriptase)
- ST6GALNAC1 (ST6 N-acetylgalactosaminide alpha-2,6-sialyltransferase 1)
- SYT8 (synaptotagmin 8)
- TACSTD2 (tumor associated calcium signal transducer 2)
- TNS4 (tensin 4)
- TP63 (tumor protein p63)
- TRIM29 (tripartite motif containing 29)
- VGLL1 (vestigial like family member 1)
- WFDC2 (WAP four-disulfide core domain 2)
- ZNF750 (zinc finger protein 750)
